Organism: Homo sapiens
Source: Harmonizome dataset DepMap CRISPR Gene Dependency
Set type: cell line
Association: gene-cell line associations by sensitivity of cell line to gene knockdown
Measurement: relative cell proliferation

Genes (257):
ITPA TMBIM6 NPC2 USP16 AMBN HLCS MPI REG3G PCDH10 MTMR8 EPB41L5 SLC35B4 GLRX MTHFSD TMEM33 COPS7A SPAG9 KRCC1 SLC17A5 DEFB116 PLA2G12A CCS MPEG1 MPDU1 CFAP57
ALDH18A1 FCGR3B IVNS1ABP OR4B1 RFPL3 C1orf52 TMEM232 CXorf58 G6PD ALG6 RAB35 CDK10 VPS8 WASHC2A AP1B1 PGLS ELF5 NFE2L2 ASB12 CNEP1R1 FCHO2 SNAI2 LRRC8C MON2 NOTCH2
EIPR1 TGFBRAP1 UBR2 PPM1J HSP90AB1 SMURF2 RASL10A DERL1 PINX1 SLC11A2 SUCLG1 SFXN2 MYO6 NOMO1 TMCO6 GDI2 HTR1A PLEC PAMR1 MTARC1 GNPNAT1 RNF139 SLC35A2 PBRM1 CD44
HAO2 LARP7 DNAJC21 PPP4R3B SLFNL1 PTPN20 XRCC4 ATP6V0E1 CLEC16A SHLD1 CCNT1 TSLP PIK3C2G KHDC3L OR4C15 ZSCAN23 C5orf22 NBN CENPO ASNS ALG3 SNX30 CYLD OGA SLC10A7
NSMAF TMC5 STEEP1 HNRNPH3 ADHFE1 VAMP8 DNAI3 CSRP1 SHC1 IGSF6 SNRK TIFAB C16orf95 LYRM9 ZNF511 HSBP1 OR8H3 C12orf75 INPP5K ARL8B C19orf12 KDM4A CEP152 OR10K2 GANAB
PCDH11X PHF3 ZC3HC1 GSTM2 TMEM217 DPCD TTLL5 ADAT2 GLYR1 RNF103 DIPK1A HMGXB3 UGP2 GSTT2B CCNB1IP1 SLC35A3 ALG8 OR5D16 EPS15 HORMAD2 NME8 RAB9A CLINT1 PDC VMA21
BLOC1S1 SSR2 PMM2 BORCS7 KDELR2 NEK1 PGM3 OR4X1 GLMN UCHL5 SLC44A3 ATM GUSB OR8D4 FOXRED2 ADPGK EXT1 DPH5 SPNS1 BRD7 NPC1 CWF19L1 BDNF EXTL2 NOSTRIN
SETDB2 ARHGAP21 KDM4D SEC16B SNRPA ANKRD18A EIF2AK4 PLPP3 OR5W2 LRRC4C UAP1 ANO6 RASA4 CENPP LY9 MCOLN2 NKAPD1 SLC22A15 OR5M3 CEP97 LEMD3 PICK1 STT3A RNH1 VPS26A
P3H1 OR6C1 FGF1 DHX35 PRRC2B ZNF737 CCNI C1D VPS39 AKAP10 AGBL2 POLR2M TENT4B OR4A5 AP3M2 CIRSR AGAP9 DCPS EVI5 CENPQ ADAM10 PLBD1 SELENOK SNX7 UXS1
CTC1 UBE3D XIAP CSF1 RPIA RBM18 NPM3 STX8 SHOC1 SREK1 SPINK2 TMEM60 C22orf31 LIN7C FANCC STN1 TMEM165 PEBP1 CPSF7 MSL1 FBXO9 PCSK9 VPS45 PAK2 WDR4
CTDSPL2 MMGT1 MX1 ASCC3 EPS8L3 TM2D2 DPM1

Gene set: KON
cell line derived from -666 (Catalogue of Somatic Mutations In Cancer)
Link: https://depmap.org/portal/cell_line/ACH-001542
